Transcription factor: ZNF33B (zinc finger protein 33B)
Species: Homo sapiens
Database: TransmiR v3, ChIP-seq

Level 1: binding at a predicted promoter (13):
hsa-mir-10396a, hsa-mir-12136, hsa-mir-1302-3, hsa-mir-2467, hsa-mir-340, hsa-mir-3648-2, hsa-mir-4440, hsa-mir-4441, hsa-mir-4485, hsa-mir-4503, hsa-mir-4793, hsa-mir-626, hsa-mir-7-3

Level 2: binding at a promoter supported by high-throughput data (2):
hsa-mir-2909, hsa-mir-3680-1
